Set: pomc
Organism: Homo sapiens
Source: Harmonizome dataset GeneRIF Biological Term Annotations
Set type: biological term
Association: gene-biological term associations from literature-supported statements describing functions of genes
Measurement: association by literature curation
proopiomelanocortin. This gene encodes a polypeptide hormone precursor that undergoes extensive, tissue-specific, post-translational processing via cleavage by subtilisin-like enzymes known as prohormone convertases. There are eight potential cleavage sites within the polypeptide precursor and, depending on tissue type and the available convertases, processing may yield as many as ten biologically active peptides involved in diverse cellular functions. The encoded protein is synthesized mainly in corticotroph cells of the anterior pituitary where four cleavage sites are used; adrenocorticotrophin, essential for normal steroidogenesis and the maintenance of normal adrenal weight, and lipotropin beta are the major end products. In other tissues, including the hypothalamus, placenta, and epithelium, all cleavage sites may be used, giving rise to peptides with roles in pain and energy homeostasis, melanocyte stimulation, and immune modulation. These include several distinct melanotropins, lipotropins, and endorphins that are contained within the adrenocorticotrophin and beta-lipotropin peptides. The antimicrobial melanotropin alpha peptide exhibits antibacterial and antifungal activity. Mutations in this gene have been associated with early onset obesity, adrenal insufficiency, and red hair pigmentation. Alternatively spliced transcript variants encoding the same protein have been described. [provided by RefSeq, Nov 2014] (NCBI Entrez Gene Database, 5443)

Genes (27):
ACE, AGRP, AR, CRH, ENPP1, ETV1, HDAC2, HIF1A, HTR2C, LEP, MC1R, MIR138-2, MIR148A, MIR488, MME, NCOA2, NPY, NR1H2, NR1H3, NR3C1, NR4A1, POMC, RB1, SMARCA4, TBX19,
USF1, USP8
